Cell type: Muscle cells, Embryos
Species: Mus musculus
Database: singleCellBase
Papers: HOX13-dependent chromatin accessibility underlies the transition towards the digit development program
Tissue: Embryos

Markers, PMID 32427842 (1):
Myog
